developing vasculature of uterine horn
Mus musculus, Alliance of Genome Resources curated wild-type expression

Identifier: EMAPA:31209
Parent terms: part of uterine horn
Aspect: anatomical structure

Genes expressed here (1):
- Pecam1 (platelet/endothelial cell adhesion molecule 1): (TS27, immunohistochemistry) PMID:33530552
